Organism: Homo sapiens
Source: Harmonizome dataset HMDB Metabolites of Enzymes
Set type: metabolite
Association: protein-metabolite associations by manual literature curation
Measurement: association by literature curation

Genes (34):
APOA4, CPT1A, MGLL, APOB, PLB1, MOGAT3, LIPA, LIPG, PNLIPRP1, CETP, DGAT1, CES1, LIPF, SLC27A1, PNLIP, APOA1, DGAT2, APOC3, PNPLA3, P4HB, LIPC, CEL, MTTP, LPL, APOA5,
CPT2, MOGAT1, PNLIPRP2, APOE, CD36, MOGAT2, CPT1B, PNPLA4, LIPE

Gene list: TG(20:4(8Z,11Z,14Z,17Z)/16:1(9Z)/22:6(4Z,7Z,10Z,13Z,16Z,19Z))
Link: http://www.hmdb.ca/metabolites/HMDB55579
